Self-injurious behavior
Homo sapiens, Human Phenotype Ontology gene annotations

Self-aggression.

Identifier: HP:0100716
Synonyms: Autoagression; Self injury; Self-harm; Self-injurious behaviors; Self-injurious behaviours
Parent terms: is a Recurrent maladaptive behavior
Child terms with annotated genes: Self-mutilation (55); Eye poking (27); Self-mutilation of tongue and lips due to involuntary movements (1); Skin-picking (13); Hair-pulling (6); Head-banging (15); Self-biting (13); Suicide behaviors (2)

Genes with this phenotype in their diseases (168):
- CASK: Early infantile developmental and epileptic encephalopathy (ORPHA:1934, occasional)
- CDKL5: Early infantile developmental and epileptic encephalopathy (ORPHA:1934, occasional)
- SNRPN: Prader-Willi syndrome due to paternal deletion of 15q11q13 type 2 (ORPHA:177904, frequent); Prader-Willi syndrome due to paternal deletion of 15q11q13 type 1 (ORPHA:177901, frequent); Prader-Willi syndrome due to maternal uniparental disomy of chromosome 15 (ORPHA:98754, occasional)
- TCF4: Pitt-Hopkins syndrome (ORPHA:2896, occasional); Pitt-Hopkins syndrome (OMIM:610954, 1/6)
- FOXP1: intellectual disability-severe speech delay-mild dysmorphism syndrome (OMIM:613670, 2/2)
- NPAP1: Prader-Willi syndrome (OMIM:176270, 50/62)
- TM2D3: neurocardiorenal malformation syndrome (OMIM:621379, 1/1)
- UBAP2L: neurodevelopmental disorder with impaired language, behavioral abnormalities, and dysmorphic facies (OMIM:620494, 6/18)
- SNHG14: Prader-Willi syndrome (OMIM:176270, 50/62)
- HSPG2: 1p36 deletion syndrome (ORPHA:1606, frequent)
- WASF1: neurodevelopmental disorder with absent language and variable seizures (OMIM:618707, 2/5)
- PWRN1: Prader-Willi syndrome (OMIM:176270, 50/62)
- CDH2: agenesis of corpus callosum, cardiac, ocular, and genital syndrome (OMIM:618929, 1/8)
- GRIA1: intellectual developmental disorder, autosomal recessive 76 (OMIM:619931, 1/1)
- AHDC1 (AT-hook DNA binding motif containing 1): AHDC1-related intellectual disability - obstructive sleep apnea - mild dysmorphism syndrome (OMIM:615829, 9/14)
- KIF15: 21q22.11q22.12 microdeletion syndrome (ORPHA:261323, occasional)
- MMP23B: 1p36 deletion syndrome (ORPHA:1606, frequent)
- PPFIA3: PPFIA3-related neurodevelopmental disorder (OMIM:621122, 1/4)
- TKT: Transketolase deficiency (ORPHA:488618, occasional); transketolase deficiency (OMIM:617044, 1/4)
- FMR1: Fragile X syndrome (ORPHA:908, occasional)
- GRIN1: neurodevelopmental disorder with or without hyperkinetic movements and seizures, autosomal recessive (OMIM:617820, 2/2); neurodevelopmental disorder with or without hyperkinetic movements and seizures, autosomal dominant (OMIM:614254); Early infantile developmental and epileptic encephalopathy (ORPHA:1934, occasional); 1 more
- NDN: Prader-Willi syndrome due to paternal deletion of 15q11q13 type 2 (ORPHA:177904, frequent); Prader-Willi syndrome due to paternal deletion of 15q11q13 type 1 (ORPHA:177901, frequent); Prader-Willi syndrome due to maternal uniparental disomy of chromosome 15 (ORPHA:98754, occasional)
- AFG2A: Microcephaly-intellectual disability-sensorineural hearing loss-epilepsy-abnormal muscle tone syndrome (ORPHA:457351, very rare)
- SYT1: infantile hypotonia-oculomotor anomalies-hyperkinetic movements-developmental delay syndrome (OMIM:618218, 9/11)
- PNKP: Early infantile developmental and epileptic encephalopathy (ORPHA:1934, occasional)
- CLCN3: neurodevelopmental disorder with hypotonia and brain abnormalities (OMIM:619512, 3/9)
- RLIM: intellectual disability, X-linked 61 (OMIM:300978)
- WDR83OS: neurodevelopmental disorder with variable familial hypercholanemia (OMIM:621016, 2/9)
- CRBN: intellectual developmental disorder, autosomal recessive 2 (OMIM:607417, 5/5)
- GJA8: chromosome 1q21.1 deletion syndrome (OMIM:612474, 1/21)
- MSL2: Karayol-Borroto-Haghshenas neurodevelopmental syndrome (OMIM:620985, 2/3)
- ASPM: microcephaly 5, primary, autosomal recessive (OMIM:608716, 2/21)
- HECW2: neurodevelopmental disorder with hypotonia, seizures, and absent language (OMIM:617268, 2/7)
- BCL11A: Dias-Logan syndrome (OMIM:617101, 1/9)
- KCNAB2: 1p36 deletion syndrome (ORPHA:1606, frequent)
- UBE2A: intellectual developmental disorder, X-linked, syndromic, Nascimento type (OMIM:300860, 2/5)
- GLS: infantile cataract, skin abnormalities, glutamate excess, and impaired intellectual development (OMIM:618339, 1/1)
- POGZ: White-Sutton syndrome (ORPHA:468678, very rare); intellectual disability-microcephaly-strabismus-behavioral abnormalities syndrome (OMIM:616364, 13/23)
- OCA2: Prader-Willi syndrome due to paternal deletion of 15q11q13 type 2 (ORPHA:177904, frequent); Prader-Willi syndrome due to paternal deletion of 15q11q13 type 1 (ORPHA:177901, frequent); Prader-Willi syndrome due to maternal uniparental disomy of chromosome 15 (ORPHA:98754, occasional)
- EHMT1: Kleefstra syndrome due to a point mutation (ORPHA:261652, occasional)
- DCHS1: Cerebrofacioarticular syndrome (ORPHA:314679, occasional)
- RERE: RERE-related neurodevelopmental syndrome (ORPHA:494344, occasional); 1p36 deletion syndrome (ORPHA:1606, frequent)
- NIPBL: Cornelia de Lange syndrome 1 (OMIM:122470, 13/21)
- LGI1: Early infantile developmental and epileptic encephalopathy (ORPHA:1934, occasional)
- PDPN: 1p36 deletion syndrome (ORPHA:1606, frequent)
- NTNG2: neurodevelopmental disorder with behavioral abnormalities, absent speech, and hypotonia (OMIM:618718, 7/16)
- DMXL2: Early infantile developmental and epileptic encephalopathy (ORPHA:1934, occasional)
- UGGT1: Congenital disorder of glycosylation, type IICC (OMIM:621381, 2/2)
- RTTN: Microcephalic cortical malformations-short stature due to RTTN deficiency (ORPHA:468631, occasional)
- VAMP2: neurodevelopmental disorder with hypotonia and autistic features with or without hyperkinetic movements (OMIM:618760, 1/5)
- IQSEC2: Severe intellectual disability-progressive postnatal microcephaly-midline stereotypic hand movements syndrome (ORPHA:397933, occasional)
- SNORD116-1 (small nucleolar RNA, C/D box 116-1): Prader-Willi syndrome (OMIM:176270, 50/62)
- AP1S2: syndromic X-linked intellectual disability 5 (OMIM:304340)
- ATRX: X-linked alpha-thalassemia-intellectual disability syndrome (ORPHA:847, occasional)
- OCRL (OCRL inositol polyphosphate-5-phosphatase): Oculocerebrorenal syndrome of Lowe (ORPHA:534, frequent)
- SKI: 1p36 deletion syndrome (ORPHA:1606, frequent)
- TBC1D23: pontocerebellar hypoplasia, type 11 (OMIM:617695, 1/4)
- RPS6KA3: Coffin-Lowry syndrome (ORPHA:192, occasional)
- SNORD115-1: Prader-Willi syndrome (OMIM:176270, 50/62)
- NFIX: 19p13.3 microduplication syndrome (ORPHA:447980, occasional)
- HDAC4: 2q37 microdeletion syndrome (OMIM:600430, 3/6)
- KCNA1 (potassium voltage-gated channel subfamily A member 1): Early infantile developmental and epileptic encephalopathy (ORPHA:1934, occasional)
- GJB2: Keratoderma hereditarium mutilans (ORPHA:494, occasional)
- HNRNPH2: intellectual developmental disorder, X-linked, syndromic, Bain type (OMIM:300986, 1/6)
- GABBR2 (gamma-aminobutyric acid type B receptor subunit 2): developmental and epileptic encephalopathy, 59 (OMIM:617904, 1/2)
- TMEM147: neurodevelopmental disorder with facial dysmorphism, absent language, and pseudo-pelger-huet anomaly (OMIM:620075, 2/22)
- DNM1: developmental and epileptic encephalopathy, 31A (OMIM:616346, 2/5)
- RPL10: X-linked microcephaly-growth retardation-prognathism-cryptorchidism syndrome (ORPHA:435938, frequent)
- NAA10: Microphthalmia, Lenz type (ORPHA:568, occasional)
- SMARCC2: Coffin-Siris syndrome 8 (OMIM:618362, 10/15)
- GAMT: Guanidinoacetate methyltransferase deficiency (ORPHA:382, occasional)
- SCN2A: Early infantile developmental and epileptic encephalopathy (ORPHA:1934, occasional)
- BCOR: Microphthalmia, Lenz type (ORPHA:568, occasional)
- GRIA3: syndromic X-linked intellectual disability 94 (OMIM:300699, 3/3)
- SLC6A17: intellectual developmental disorder, autosomal recessive 48 (OMIM:616269, 3/3)
- KICS2: autosomal recessive intellectual developmental disorder 83 (OMIM:621100, 1/4)
- NDP: Norrie disease (ORPHA:649, occasional)
- ZBTB20: Primrose syndrome (OMIM:259050, 4/8)
- EP300: Rubinstein-Taybi syndrome due to EP300 haploinsufficiency (ORPHA:353284, occasional)
- VPS13A: Choreoacanthocytosis (ORPHA:2388, occasional)
- NIPA2: 15q11.2 microdeletion syndrome (ORPHA:261183, occasional)
- FEM1B: neurodevelopmental disorder with behavioral, ear, and skeletal abnormalities (OMIM:621263, 3/4)
- ABCA12: Harlequin ichthyosis (ORPHA:457, occasional)
- ODC1: Global developmental delay-alopecia-macrocephaly-facial dysmorphism-structural brain anomalies syndrome (ORPHA:544488, occasional)
- PPP2CA: Houge-Janssens syndrome 3 (OMIM:618354, 1/16)
- CHD8: intellectual developmental disorder with autism and macrocephaly (OMIM:615032, 5/11)
- GJA5: chromosome 1q21.1 deletion syndrome (OMIM:612474, 1/21)
- SOX5 (SRY-box transcription factor 5): Developmental and speech delay due to SOX5 deficiency (ORPHA:313892, occasional)
- ELP2: intellectual developmental disorder, autosomal recessive 58 (OMIM:617270, 2/2)
- GRIA2: neurodevelopmental disorder with language impairment and behavioral abnormalities (OMIM:618917, 1/22)
- NIPA1: 15q11.2 microdeletion syndrome (ORPHA:261183, occasional)
- SLC25A22: Early infantile developmental and epileptic encephalopathy (ORPHA:1934, occasional)
- KIF5C: complex cortical dysplasia with other brain malformations 2 (OMIM:615282, 1/1)
- PRDM16: 1p36 deletion syndrome (ORPHA:1606, frequent)
- ALG14: (OMIM:619031, 2/2)
- MKRN3-AS1: Prader-Willi syndrome (OMIM:176270, 50/62)
- GNAO1: neurodevelopmental disorder with involuntary movements (OMIM:617493); Early infantile developmental and epileptic encephalopathy (ORPHA:1934, occasional)
- ACBD6: neurodevelopmental disorder with progressive movement abnormalities (OMIM:620785, 8/34)
- FBXW11: neurodevelopmental, jaw, eye, and digital syndrome (OMIM:618914, 2/6)
- NRCAM: neurodevelopmental disorder with neuromuscular and skeletal abnormalities (OMIM:619833, 2/5)
- LRRC7: autosomal dominant intellectual developmental disorder 77 (OMIM:621415, 4/4)
- KMT2C: Kleefstra syndrome due to a point mutation (ORPHA:261652, occasional); Kleefstra syndrome 2 (OMIM:617768, 1/6)
- UBE4B: 1p36 deletion syndrome (ORPHA:1606, frequent)
- KMT2E: O'Donnell-Luria-Rodan syndrome (OMIM:618512)
- FAT4: Cerebrofacioarticular syndrome (ORPHA:314679, occasional)
- KPTN: macrocephaly-developmental delay syndrome (OMIM:615637, 1/2); Macrocephaly-developmental delay syndrome (ORPHA:397612, occasional)
- TRIM8: Early infantile developmental and epileptic encephalopathy (ORPHA:1934, occasional)
- PIDD1 (p53-induced death domain protein 1): intellectual developmental disorder, autosomal recessive 75, with neuropsychiatric features and variant lissencephaly (OMIM:619827, 2/12)
- KDM6B (lysine demethylase 6B): neurodevelopmental disorder with coarse facies and mild distal skeletal abnormalities (OMIM:618505, 1/1)
- WAC: Facial dysmorphism-developmental delay-behavioral abnormalities syndrome due to WAC point mutation (ORPHA:466950, occasional)
- YWHAZ: Popov-Chang syndrome (OMIM:618428, 1/1)
- DPYD: 1p21.3 microdeletion syndrome (ORPHA:293948, occasional)
- RFX7: intellectual developmental disorder, autosomal dominant 71, with behavioral abnormalities (OMIM:620330, 1/11)
- TRIO: intellectual developmental disorder, autosomal dominant 44, with microcephaly (OMIM:617061, 1/4)
- CHD5: parenti-mignot neurodevelopmental syndrome (OMIM:619873, 3/11)
- SPOP (speckle type BTB/POZ protein): neurodevelopmental disorder with microcephaly and dysmorphic facies (OMIM:618828, 1/2)
- SHQ1: neurodevelopmental disorder with dystonia and seizures (OMIM:619922, 2/2)
- MBD5: 2q23.1 microdeletion syndrome (ORPHA:228402, frequent); intellectual developmental disorder, autosomal dominant 1 (OMIM:156200)
- SPEN: 1p36 deletion syndrome (ORPHA:1606, frequent)
- TAOK1: developmental delay with or without intellectual impairment or behavioral abnormalities (OMIM:619575, 2/20)
- CACNA1E: Early infantile developmental and epileptic encephalopathy (ORPHA:1934, occasional)
- SIK1: Early infantile developmental and epileptic encephalopathy (ORPHA:1934, occasional)
- PRKCZ: 1p36 deletion syndrome (ORPHA:1606, frequent)
- MKRN3: Prader-Willi syndrome (OMIM:176270, 50/62)
- HERC2: Prader-Willi syndrome (OMIM:176270, 50/62)
- ARX: Early infantile developmental and epileptic encephalopathy (ORPHA:1934, occasional)
- MAGEL2: Prader-Willi syndrome (OMIM:176270, 50/62); Prader-Willi syndrome due to paternal deletion of 15q11q13 type 2 (ORPHA:177904, frequent); Prader-Willi syndrome due to paternal deletion of 15q11q13 type 1 (ORPHA:177901, frequent); 1 more
- ATP6V0A1: developmental and epileptic encephalopathy 104 (OMIM:619970, 1/2)
- RBL2: Brunet-Wagner neurodevelopmental syndrome (OMIM:619690, 1/2)
- RHOBTB2: developmental and epileptic encephalopathy, 64 (OMIM:618004, 2/10); Early infantile developmental and epileptic encephalopathy (ORPHA:1934, occasional)
- CREBBP: Rubinstein-Taybi syndrome due to 16p13.3 microdeletion (ORPHA:353281, occasional); Rubinstein-Taybi syndrome due to CREBBP mutations (ORPHA:353277, occasional)
- TSC2: Tuberous sclerosis complex (ORPHA:805, frequent)
- ASXL3: Bainbridge-Ropers syndrome (OMIM:615485, 1/1)
- CEP152: microcephaly 9, primary, autosomal recessive (OMIM:614852, 2/2)
- MAOA: Brunner syndrome (OMIM:300615)
- CHKA: neurodevelopmental disorder with microcephaly, movement abnormalities, and seizures (OMIM:620023, 1/6)
- LUZP1: 1p36 deletion syndrome (ORPHA:1606, frequent)
- EEF1A2: autosomal dominant intellectual developmental disorder 38 (OMIM:616393, 1/2)
- TUBG1: 15q11.2 microdeletion syndrome (ORPHA:261183, occasional)
- SCAF4: Fliedner-Zweier syndrome (OMIM:620511, 1/9)
- RNU5B-1: neurodevelopmental disorder with seizures and joint laxity (OMIM:621302, 3/13)
- IFNG: Tuberous sclerosis complex (ORPHA:805, frequent)
- NEUROG1: cranial dysinnervation disorder, congenital, with absent corneal reflex and developmental delay (OMIM:620469, 1/1)
- CTNNB1 (catenin beta 1): Intellectual disability-eye abnormalities-microcephaly-peripheral spasticity syndrome (ORPHA:404473, occasional)
- CDC42BPB: Chilton-Okur-Chung neurodevelopmental syndrome (OMIM:619841, 1/14)
- PIGQ (phosphatidylinositol glycan anchor biosynthesis class Q): Early infantile developmental and epileptic encephalopathy (ORPHA:1934, occasional)
- PIGP: Early infantile developmental and epileptic encephalopathy (ORPHA:1934, occasional)
- ALDH5A1: succinic semialdehyde dehydrogenase deficiency (OMIM:271980)
- HPRT1: Lesch-Nyhan syndrome (OMIM:300322, 18/20)
- DHCR7: Smith-Lemli-Opitz syndrome (ORPHA:818, frequent)
- GRM7: Early infantile developmental and epileptic encephalopathy (ORPHA:1934, occasional)
- CASZ1: 1p36 deletion syndrome (ORPHA:1606, frequent)
- RAI1: Smith-Magenis syndrome (ORPHA:819, very frequent)
- NDST1: intellectual developmental disorder, autosomal recessive 46 (OMIM:616116, 3/8)
- GABRD: 1p36 deletion syndrome (ORPHA:1606, frequent)
- SETBP1: intellectual developmental disorder, autosomal dominant 29 (OMIM:616078, 3/34)
- WASHC4: intellectual developmental disorder, autosomal recessive 43 (OMIM:615817, 1/2)
- SLC32A1 (solute carrier family 32 member 1): developmental and epileptic encephalopathy 114 (OMIM:620774, 1/2); Early infantile developmental and epileptic encephalopathy (ORPHA:1934, occasional)
- RNU4-2: neurodevelopmental disorder with hypotonia, brain anomalies, distinctive facies, and absent language (OMIM:620851, 1/1)
- PWAR1: Prader-Willi syndrome (OMIM:176270, 50/62)
- CLCN4: CLCN4-related X-linked intellectual disability syndrome (ORPHA:485350, occasional)
- RNU2-2: developmental and epileptic encephalopathy 119 (OMIM:621304, 2/6)
- AP1G1 (adaptor related protein complex 1 subunit gamma 1): Usmani-Riazuddin syndrome, autosomal dominant (OMIM:619467, 1/8)
- KARS1: Charcot-Marie-Tooth disease recessive intermediate B (OMIM:613641, 1/1)
- SCN1B: Early infantile developmental and epileptic encephalopathy (ORPHA:1934, occasional)
- TSC1: Tuberous sclerosis complex (ORPHA:805, frequent)
- NAA80 (N-alpha-acetyltransferase 80, NatH catalytic subunit): auroneurodental syndrome (OMIM:620830, 1/2)
- NEUROD2: Early infantile developmental and epileptic encephalopathy (ORPHA:1934, occasional)

Further genes annotated to more specific terms (83):
ADA2, ADSL, AIPL1, ALG13, ALMS1, ASL, ASPNAT, ATG7, ATP1A1, AUH, BRD4, C12orf57, CABP4, CAMK2G, CEP104, CEP290, CHD7, CLTCL1, CNTNAP2, CRB1, CRX, DNM1L, DPAGT1, EIF4A2, ELFN1,
FLVCR1, GATAD2B, GDF6, GUCY2D, H4C5, HDC, HTR2A, IFT140, IKZF2, IMPDH1, INPP5E, IQCB1, KAT5, KCNJ13, KDM2B, LARP7, LCA5, LRAT, MADD, MAPK1, MGAT2, MYT1L, NDE1, NEXMIF, NMNAT1,
NTRK1, OPHN1, OTX2, PAH, PCYT1A, PIGF, PRPH2, RAB32, RD3, RDH12, RNU7-1, RPE65, RPGRIP1, SATB2, SIM1, SLC1A4, SLC6A4, SLC6A8, SLITRK1, SMG8, SPATA7, SVBP, TAF4, THOC2, TMCO1,
TMEM231, TREX1, TTI1, TUBB4B, TULP1, USP45, USP7, WDR62
